adenoma
Homo sapiens, Enrichr library OMIM Expanded

Set type: genes associated with a disease
Resource: http://www.omim.org/downloads

Genes (80):
- ADCY1 (adenylate cyclase 1)
- ADCY2 (adenylate cyclase 2)
- ADCY5 (adenylate cyclase 5)
- ADORA2A (adenosine A2a receptor)
- ADRB2 (adrenoceptor beta 2)
- AHR (aryl hydrocarbon receptor)
- AKAP13 (A-kinase anchoring protein 13)
- APC (APC regulator of Wnt signaling pathway)
- ARHGEF4 (Rho guanine nucleotide exchange factor 4)
- ARNT (aryl hydrocarbon receptor nuclear translocator)
- AXIN2 (axin 2)
- BUB1 (BUB1 mitotic checkpoint serine/threonine kinase)
- CAV1 (caveolin 1)
- CAV3 (caveolin 3)
- CCND1 (cyclin D1)
- CDC73 (cell division cycle 73)
- CDK1 (cyclin dependent kinase 1)
- CDX2 (caudal type homeobox 2)
- CEBPA (CCAAT enhancer binding protein alpha)
- CGA (glycoprotein hormones, alpha polypeptide)
- CREB1 (cAMP responsive element binding protein 1)
- CREBBP (CREB binding lysine acetyltransferase)
- CRHR1 (corticotropin releasing hormone receptor 1)
- CSNK2A1 (casein kinase 2 alpha 1)
- CSNK2A2 (casein kinase 2 alpha 2)
- CTBP1 (C-terminal binding protein 1)
- CTNNB1 (catenin beta 1)
- CXCR2 (C-X-C motif chemokine receptor 2)
- DRD1 (dopamine receptor D1)
- DRD2 (dopamine receptor D2)
- EGFR (epidermal growth factor receptor)
- EP300 (EP300 lysine acetyltransferase)
- FOS (Fos proto-oncogene, AP-1 transcription factor subunit)
- FUS (FUS DNA/RNA binding protein)
- GIPC1 (GIPC PDZ domain containing family member 1)
- GNAI2 (G protein subunit alpha i2)
- GNAQ (G protein subunit alpha q)
- GNAS (GNAS complex locus)
- GTF2B (general transcription factor IIB)
- HDAC2 (histone deacetylase 2)
- HMGA2 (high mobility group AT-hook 2)
- HNF1A (HNF1 homeobox A)
- HNF1B (HNF1 homeobox B)
- HNF4A (hepatocyte nuclear factor 4 alpha)
- HSP90AA1 (heat shock protein 90 alpha family class A member 1)
- IGF1R (insulin like growth factor 1 receptor)
- IQGAP1 (IQ motif containing GTPase activating protein 1)
- JAK1 (Janus kinase 1)
- JAK2 (Janus kinase 2)
- KPNA2 (karyopherin subunit alpha 2)
- LHB (luteinizing hormone subunit beta)
- LHCGR (luteinizing hormone/choriogonadotropin receptor)
- MEN1 (menin 1)
- MUTYH (mutY DNA glycosylase)
- NCOR2 (nuclear receptor corepressor 2)
- NFKB1 (nuclear factor kappa B subunit 1)
- NHERF1 (NHERF family PDZ scaffold protein 1)
- NR2F1 (nuclear receptor subfamily 2 group F member 1)
- ODC1 (ornithine decarboxylase 1)
- OPRD1 (opioid receptor delta 1)
- PIK3R1 (phosphoinositide-3-kinase regulatory subunit 1)
- PLAG1 (PLAG1 zinc finger)
- POU2F1 (POU class 2 homeobox 1)
- PPARA (peroxisome proliferator activated receptor alpha)
- PPP2CA (protein phosphatase 2 catalytic subunit alpha)
- PRKACA (protein kinase cAMP-activated catalytic subunit alpha)
- PTGIR (prostaglandin I2 receptor)
- PTK2 (protein tyrosine kinase 2)
- PTPN13 (protein tyrosine phosphatase non-receptor type 13)
- PTPRK (protein tyrosine phosphatase receptor type K)
- PTPRU (protein tyrosine phosphatase receptor type U)
- RELA (RELA proto-oncogene, NF-kB subunit)
- RGS18 (regulator of G protein signaling 18)
- SMAD1 (SMAD family member 1)
- STAT3 (signal transducer and activator of transcription 3)
- TFAP2A (transcription factor AP-2 alpha)
- THRA (thyroid hormone receptor alpha)
- TSHB (thyroid stimulating hormone subunit beta)
- TSHR (thyroid stimulating hormone receptor)
- VIPR1 (vasoactive intestinal peptide receptor 1)
